Disease: Olivopontocerebellar hypoplasia
Species: Homo sapiens
Database: DisGeNET, all sources
UMLS: C1859341
Class: Finding

Score 0.1 to 0.3 (11):
PMM2, ATXN2, POMT1, RTTN, GMPPB, POMT2, POMGNT1, FKRP, POMK, TOE1, TSEN54
